# PD135349

Organism: Homo sapiens
Source: Probes & Drugs

Targets (4):
- JAK3 (Janus kinase 3): inhibitor; covalent; biochemical pActivity 8.89
- JAK1 (Janus kinase 1): covalent; biochemical pActivity 5.77
- TYK2 (tyrosine kinase 2): covalent
- JAK2 (Janus kinase 2): covalent
